RMP1
Saccharomyces cerevisiae, YeastEnrichr library PPI Hubs BioGRID 2018

Set type: interaction partners of the named gene

Genes (87):
SNR50 RPS11B CTS1 LEU4 RPL17B RPL8B CCR4 TDH2 RPL23A RDN37-1 NME1 YDL085C-A EGD1 CMD1 SNR13 SIM1 SOD2 POP5 BUR6 RPN7 TIP1 NOC4 SCW4 SNR7-L PMP2
RPL7A PGI1 COX5A NAB2 LIA1 CPR1 SNM1 RPL34B CYS4 NOP1 GUS1 RPL12B GIS2 NOP19 BAT1 RPL27A ILV5 RPL35A SPE3 DHH1 POP6 NTF2 RPL34A POP4 TEF1
ORM2 RPS14A HHT1 SRO9 RPL11A RPS9B RPL31B POP3 STM1 POP7 SSS1 RPS1B SNR190 RMP1 SRL1 PUB1 RPL17A RPL27B RPL43A RPL13B PHB2 SRP21 RPS27A KRI1 RPL14B
SNR73 YIP3 RPP1 RPS23A POP8 RPL9A POP1 HTB1 JJJ1 SIC1 RPS10A THR1
